abnormal tubotympanic recess morphology
Mus musculus, Mouse Genome Informatics, Mammalian Phenotype annotations of single-gene genotypes

any structural morphology of the elongate recess derived from the first pharyngeal pouch; its distal part contributes to the formation of the tympanic membrane, its proximal part elongates to form the auditory tube, and its cavity gives rise to the tympanic cavity and mastoid antrum

Identifier: MP:0030227
Parent terms: is a abnormal middle ear morphology
Child terms with annotated genes: absent tubotympanic recess (1)

Genes whose perturbation gives this phenotype (1):
- Hoxa2 (homeobox A2): Hoxa2<tm1Grid>/Hoxa2<tm1Grid> PMID:7903600

Further genes annotated to more specific terms (1):
Ednra
